Organism: Mus musculus
Source: RegNetwork

Targets (556):
Abca2, Abcc1, Abhd14a, Acat3, Acot11, Actr1a, Adamts19, Adamts5, Adck1, Adcy6, Adcyap1, Adgrg3, Afap1, Aftph, Ahnak, Ak2, Akap9, Akirin2, Aldh5a1, Ank2, Ank3, Ankrd12, Ankrd28, Ankrd44, Ap5s1,
Appl2, Aqp3, Arfip2, Arhgap12, Arhgap39, Arhgef12, Arhgef25, Arhgef40, Arhgef9, Arpc5, Arrb1, Ash1l, Atg14, Atg16l2, Atp13a4, Atp6ap2, Atp6v0d1, B4galt2, Barhl1, Baz2a, Bbc3, BC055111, Bcl2l1, Bcl2l2, Bcorl1,
Bicc1, Bicd2, Bmf, Bnip3l, Braf, Btbd3, Cacul1, Calm1, Camk1d, Capn5, Casc3, Casp9, Ccdc169, Ccn2, Ccnc, Ccnjl, Cd4, Cdh22, Cdip1, Cdk13, Cdk5r1, Cebpa, Celf1, Celf4, Celf6,
Cers2, Chd2, Chp1, Chpf2, Chtf8, Clta, Clvs1, Cmpk1, Cmtm6, Cnnm2, Cnot9, Cntnap1, Col13a1, Col5a3, Col8a1, Cpne3, Crisp2, Crk, Crlf3, Crtam, Csf2, Csmd2, Csnk1g1, Csnk1g3, Cstf2,
Ctbp2, Ctsk, Cxxc4, Cyria, D5Ertd579e, Dapk2, Dcbld1, Dcun1d4, Ddx3x, Defb6, Dgkz, Dhcr24, Dhx16, Dicer1, Dlgap1, Dlgap3, Dlx3, Dmrt3, Dmxl1, Dnajb1, Dnajc3, Dok1, Dolpp1, Dot1l, Dstyk,
Dusp1, Dync1li2, Ebf2, Edem1, Eef1a1, Efemp1, Efna4, Eif4a1, Eif4b, Eif5a2, Elavl1, Elf2, Elfn1, Emp2, Enc1, Eng, Entrep3, Epha7, Ephb1, Ephb4, Exd2, Eya1, Eya4, Faf2, Faim,
Faim2, Fam117a, Fam117b, Fam199x, Fbn2, Fbxl19, Fbxl2, Fbxl22, Fbxw11, Fgf1, Fgf12, Fgfr1, Fhip2a, Fkbp2, Flvcr1, Fosl2, Foxa2, Foxc1, Foxc2, Foxg1, Foxp2, Foxp4, Fryl, Fscn1, Fst,
Ftl1, Gabarapl1, Gabpb2, Galr2, Garnl3, Gch1, Gdf11, Gdnf, Gipc1, Glra2, Glrx3, Gls, Gm9949, Golm2, Gpm6a, Gpr173, Gramd2b, Greb1, Grina, Grm5, Grm7, Gsk3a, Gsn, Gxylt1, Hapln1,
Hdac7, Hdhd3, Hic2, Hivep2, Hlf, Hmgcll1, Hmgxb3, Hottip, Hpcal4, Hs2st1, Hs3st5, Hsd17b11, Htr2a, Idh1, Igf2bp3, Il11, Ip6k1, Irag1, Irf2, Itpripl2, Jazf1, Kcna1, Kcnd3, Kcnmb1, Kctd2,
Kctd20, Kif21a, Kif9, Klhdc10, Klhdc3, Klhl42, Kmt2c, Kmt5a, Kpna6, Krt18, Lamtor1, Lancl2, Lasp1, Letmd1, Lhfp, Lhx5, Lhx9, Lif, Lin7a, Lin7c, Lmx1a, Lpgat1, Lrig3, Lrrc30, Lrrfip1,
Ltbp1, Ltbr, Ly6g6d, Lzts3, Maea, Maml1, Maml3, Man1a2, Map3k1, Map3k11, Map4, Mapk10, Mapre1, Mcl1, Mecom, Mecp2, Med12l, Meis1, Meis2, Mfsd2a, Mier3, Mllt3, Mlxip, Mmgt1, Mmp15,
Mpped1, Mrc2, Mrps18b, Msh5, Msn, Mtch2, Mtmr4, Myh9, Myo9b, Myrf, N28178, Nacc2, Nags, Ncald, Ncdn, Nckap5l, Ndrg1, Nelfa, Nf1, Nfat5, Nfatc2, Nfatc4, Nfia, Nfib, Nhsl3,
Nkx2-2, Nnat, Nrip3, Nup153, Nup160, Nwd2, Obp2a, Otub1, P2rx4, P2ry2, Palm, Pan3, Pappa, Pax7, Pcdhga11, Pcdhga12, Pcdhga3, Pcdhga8, Pcdhga9, Pcdhgb6, Pcdhgc3, Pcdhgc4, Pcdhgc5, Pdgfrl, Pdik1l,
Pdzd2, Peak1, Per1, Pfkfb3, Pfn2, Phip, Phtf2, Pip4k2b, Pitpnm2, Pitpnm3, Pitx3, Plpp2, Plxna3, Ppfia3, Ppp1r12c, Ppp1r9b, Ppp2ca, Ppp2cb, Ppp2r2d, Ppp2r3c, Ppp2r5e, Ppp6r3, Praf2, Prdm1, Prdm16,
Prelid3b, Prex1, Prkcb, Prr11, Prrc2c, Prrt2, Prrx1, Ptbp1, Ptbp2, Pth1r, Ptma, Ptpn9, Ptprd, Ptprk, Ptpro, Ptprz1, Purb, Qki, Rab34, Rab5c, Rag1, Ralgapb, Ranbp10, Rap2c, Rarb,
Raver1, Rb1cc1, Rbmx, Rbpj, Rce1, Rcl1, Rell2, Rffl, Rgs8, Rhod, Ric1, Ring1, Rnase6, Rnf125, Rnf145, Rnf220, Rtkn, Rtn4rl1, Runx1t1, Sacm1l, Safb2, Scn2b, Sec61b, Selenof, Senp1,
Septin6, Sertad4, Sesn1, Sesn2, Sf3b1, Sf3b4, Sfxn5, Sgk1, Sgms2, Sgpp1, Sgsm1, Sh3bp2, Sh3gl2, Shisa5, Shisa7, Simc1, Sirt1, Six5, Slain1, Slc1a2, Slc25a36, Slc25a39, Slc27a4, Slc30a7, Slc33a1,
Slc35d3, Slc41a1, Slc50a1, Slc6a1, Slc6a6, Slc7a8, Slc8a2, Smarca2, Smarcd1, Snapc5, Snhg11, Snrk, Snx1, Snx18, Snx30, Sorbs3, Sox3, Sp1, Sp3, Spaca3, Spata9, Spred3, Spry4, Spty2d1, Sqle,
Srf, Srgap3, Srrm4, Srsf10, St8sia3, Stc1, Stimate, Stk26, Stx1a, Stx5a, Stxbp6, Sumo1, Supt16, Sv2a, Syap1, Synpo2l, Syt1, Syt2, Tafa5, Tagln2, Tbc1d22b, Tbl1xr1, Tbpl1, Tet3, Tfap2a,
Tfap2d, Tfe3, Tfg, Tgfb2, Tgfbr1, Tgoln1, Thrap3, Timm17a, Tjp2, Tlcd3a, Tlcd4, Tle1, Tm9sf3, Tmem121b, Tmem128, Tmem164, Tmem167, Tmem208, Tmem33, Tmem44, Tmod2, Tmod3, Tnrc6b, Tpm4, Traf3,
Treml2, Trhde, Trim33, Tsga10, Tshz2, Tsku, Ttbk1, Ttll6, Ttpal, Ttyh3, Twist2, Txlna, Tyro3, Uba2, Ube2q1, Ube2z, Ubfd1, Ubn2, Unc5c, Unk, Usp32, Vamp2, Vamp3, Vapb, Vat1,
Vcp, Virma, Vps54, Wasf2, Wdr6, Xpo1, Xylb, Yes1, Ypel2, Ythdf3, Zbtb4, Zbtb7b, Zc3h11a, Zc3h14, Zc3h7a, Zeb2, Zfp113, Zfp217, Zfp219, Zfp280c, Zfp362, Zfp385a, Zfp395, Zfp46, Zfp710,
Zfp740, Zfyve27, Zhx1, Zhx3, Znrf3, Zpbp2

Regulator: mmu-miR-133b-3p
